# sphinganine-1-phosphate biosynthetic process

Organism: Sus scrofa
Source: Gene Ontology annotations
Aspect: biological process
Evidence codes: IBA biological aspect of ancestor; IEA electronic annotation

The chemical reactions and pathways resulting in the formation of sphinganine-1-phosphate, the phosphorylated derivative of D-erythro-2-amino-1,3-octadecanediol.

Genes annotated directly (1):
- SPHK2 (sphingosine kinase 2): involved in, IBA; IEA

Identifier: GO:0006669
Synonyms: dihydrosphingosine-1-phosphate biosynthesis; dihydrosphingosine-1-phosphate biosynthetic process; sphinganine-1-phosphate anabolism; sphinganine-1-phosphate biosynthesis; sphinganine-1-phosphate formation; sphinganine-1-phosphate synthesis
Parent terms: is a sphinganine-1-phosphate metabolic process; is a phospholipid biosynthetic process; is a sphingolipid biosynthetic process
